exonuclease activity
Rattus norvegicus, Gene Ontology annotations

Catalysis of the hydrolysis of ester linkages within nucleic acids by removing nucleotide residues from the 3' or 5' end.

Identifier: GO:0004527
Parent terms: is a nuclease activity; is a hydrolase activity, acting on ester bonds
Child terms with annotated genes: phosphodiesterase I activity (4); DNA exonuclease activity (32); RNA exonuclease activity (39); 3'-5' exonuclease activity (58); 5'-3' exonuclease activity (17)
Aspect: molecular function
Evidence codes: IBA biological aspect of ancestor; IEA electronic annotation; ISO sequence orthology; ISS sequence or structural similarity; NAS non-traceable author statement

Genes annotated directly (5):
- Aen (apoptosis enhancing nuclease): enables, IEA; ISS; IBA; ISO
- Fen1 (flap structure-specific endonuclease 1): enables, NAS PMID:10771101; ISO
- Isg20 (interferon stimulated exonuclease gene 20): enables, IEA; ISO
- Xrn1 (5'-3' exoribonuclease 1): enables, IEA
- Xrn2 (5'-3' exoribonuclease 2): enables, IEA

Genes annotated directly: enables, IEA; IBA (6):
Rexo5, Isg20l1, Isg20l3, Rexo4, Rexo1, Isg20l2

Genes annotated directly: enables, ISO (4):
- Polg (DNA polymerase gamma, catalytic subunit)
- Enpp1 (ectonucleotide pyrophosphatase/phosphodiesterase 1)
- Wrn (WRN RecQ like helicase)
- Pde12 (phosphodiesterase 12)

Shown not to apply (2):
- Alkbh2 (alkB homolog 2, alpha-ketoglutarate-dependent dioxygenase): enables, ISO
- Alkbh3 (alkB homolog 3, alpha-ketoglutarate-dependent dioxygenase): enables, ISO

Further genes annotated to more specific terms (66):
- Apex1 (apurinic/apyrimidinic endodeoxyribonuclease 1)
- Apex2 (apurinic/apyrimidinic endodeoxyribonuclease 2)
- Apex2l1 (APEX nuclease (apurinic/apyrimidinic endonuclease) 2-like 1)
- Aplf (aprataxin and PNKP like factor)
- Cnot1 (CCR4-NOT transcription complex, subunit 1)
- Cnot2 (CCR4-NOT transcription complex, subunit 2)
- Cnot6 (CCR4-NOT transcription complex, subunit 6)
- Cnot6l (CCR4-NOT transcription complex, subunit 6-like)
- Cnot7 (CCR4-NOT transcription complex, subunit 7)
- Cnot8 (CCR4-NOT transcription complex, subunit 8)
- Cpsf3 (cleavage and polyadenylation specific factor 3)
- Dclre1a (DNA cross-link repair 1A)
- Dclre1b (DNA cross-link repair 1B)
- Dclre1c (DNA cross-link repair 1C)
- Dcp2 (decapping mRNA 2)
- Dis3 (DIS3 exosome endoribonuclease and 3'-5' exoribonuclease)
- Dis3l (DIS3-like exosome 3'-5' exoribonuclease)
- Dis3l2 (DIS3-like 3'-5' exoribonuclease 2)
- Dxo (decapping exoribonuclease)
- Enpp2 (ectonucleotide pyrophosphatase/phosphodiesterase 2)
- Enpp3 (ectonucleotide pyrophosphatase/phosphodiesterase 3)
- ENSRNOG00000063582
- ENSRNOG00000063954
- ENSRNOG00000064887
- Eri1 (exoribonuclease 1)
- Eri2 (ERI1 exoribonuclease family member 2)
- Eri3 (ERI1 exoribonuclease family member 3)
- Exd1 (exonuclease 3'-5' domain containing 1)
- Exd2 (exonuclease 3'-5' domain containing 2)
- Exo1 (exonuclease 1)
- Exo5 (exonuclease 5)
- Exog (exo/endonuclease G)
- Exosc10 (exosome component 10)
- Fan1 (FANCD2 and FANCI associated nuclease 1)
- Helz2 (helicase with zinc finger 2)
- Meiob (meiosis specific with OB-fold)
- Mgme1 (mitochondrial genome maintenance exonuclease 1)
- Mre11 (MRE11 double strand break repair nuclease)
- Myg1 (MYG1 exonuclease)
- Nme1 (NME/NM23 nucleoside diphosphate kinase 1)
- Nme5 (NME/NM23 family member 5)
- Nme7 (NME/NM23 family member 7)
- Nme8 (NME/NM23 family member 8)
- Noct (nocturnin)
- Pan2 (poly(A) specific ribonuclease subunit PAN2)
- Pan3 (poly(A) specific ribonuclease subunit PAN3)
- Parn (poly(A)-specific ribonuclease)
- Pld3 (phospholipase D family, member 3)
- Pld4 (phospholipase D family, member 4)
- Pnldc1 (PARN like ribonuclease domain containing exonuclease 1)
- Pnpt1 (polyribonucleotide nucleotidyltransferase 1)
- Pold1 (DNA polymerase delta 1, catalytic subunit)
- Pole (DNA polymerase epsilon, catalytic subunit)
- Polrmt (RNA polymerase mitochondrial)
- Rad50 (RAD50 double strand break repair protein)
- Rad9a (RAD9 checkpoint clamp component A)
- Rexo2 (RNA exonuclease 2)
- Supv3l1 (Suv3 like RNA helicase)
- Tatdn1 (TatD DNase domain containing 1)
- Tatdn3 (TatD DNase domain containing 3)
- Toe1 (target of EGR1, exonuclease)
- Trex1 (three prime repair exonuclease 1)
- Trex2 (three prime repair exonuclease 2)
- Trir (telomerase RNA component interacting RNase)
- Usb1 (U6 snRNA biogenesis phosphodiesterase 1)
- Zc3h12a (zinc finger CCCH type containing 12A)
